anemia
Homo sapiens, Harmonizome dataset GeneRIF Biological Term Annotations

A reduction in the number of circulating erythrocytes or in the quantity of hemoglobin. (Experimental Factor Ontology, EFO_0004272)

Set type: biological term
Association: gene-biological term associations from literature-supported statements describing functions of genes
Measurement: association by literature curation

Genes (308):
FANCL, RPL15, SAMHD1, FOXP3, SEC23A, NQO1, G6PC1, WT1, UBE2T, ACO1, SIRPA, BDNF, TERT, PUS1, RPL26, IL1B, HFE, IDO1, PRF1, ERCC1, FAAP24, U2AF1, IL17A, FANCC, SEC23B,
SLC4A1, RUNX1, ALAS2, FTL, POT1, GSTM1, TF, GYPA, ALB, CA1, NBN, CDC42, EPHX1, ASXL1, PKLR, SLC19A2, CLEC11A, CAT, DYSF, GATA3, GLRX5, PON1, SLX4, TNFRSF1B, CD3D,
IL10, ECI2, MDK, RPS10, BRCA2, PDGFA, ATR, ATP6AP2, STAT1, CSF2RA, HSP90AA1, HJV, IL18, TNFSF14, HBA1, WRN, CBL, TP53, TNF, MPL, BRIP1, STAT4, CALR, ADIPOQ, HLA-DRB1,
TMPRSS6, STAT3, CYP1A1, FANCM, SLC28A3, GANC, MIF, TINF2, SOD2, CYP3A4, GDF15, GSTT1, NT5C3A, HLA-B, ABCB7, KITLG, CEBPD, TFRC, FANCI, CD59, FANCG, DCK, EPO, FAS, ITPA,
RPS29, GAR1, CD47, FCER1G, IL13, HBFQTL2, ALDH2, VCAM1, FANCA, CD4, IL6, CXCL8, DYRK3, CA2, SLC25A38, AQP3, FCGR3A, TLR3, TERC, EPOR, FAN1, ALAS1, HMBS, HBG2, UGT2B7,
RAD18, VDR, CD3G, MVK, TRB, LMNA, AMN, TET2, ILDR1, MECOM, TNFRSF1A, PTPN6, BMP2, HLA-E, HLA-DQA1, LCN2, PDCD1, IL1RN, FANCB, CAPN1, RPS24, FLVCR1, ADAMTS13, FAAP20, PRDX2,
VHL, NOS2, CD38, AVP, TLR8, TCN2, HBFQTL4, FXN, HLA-DQB1, DCLRE1B, TGFB1, HES1, FEN1, MSN, UGT1A, G6PD, GATA2, CD34, FANCE, H6PD, VIM, IPO4, LTF, STIM1, HBB,
CSF2, MTHFR, TBX21, NCAM1, CDKN2A, IL12A, CD28, NPM1, GSTP1, IGFBP3, MTOR, GATA1, ZBTB32, CCL5, RPS17, F5, ADH1B, MIR503, IMMTP1, KLF1, HLA-A, LGALS9, RPL35A, ITGB3, CR1,
JAK2, USP1, ORM1, FANCD2, GOLGB1, VEGFA, GPI, XRCC2, COL4A1, HBA2, TNFSF10, MBL2, TLR9, IL23A, ZEB1, DHFR, PALB2, SF3B1, ATM, RMRP, TCF7, IGF1R, SPTAN1, ACE, XPO1,
CHEK1, CRP, IL12RB1, TFR2, SLEH1, ERCC4, SBDS, RPS26, REV1, BCAM, CD3E, SLC28A2, HMOX1, TNNI1, BCL11A, HIF1A, FTMT, FABP1, HOXB4, ID4, RNF8, THPO, CSF3R, CD55, ATP2B4,
HBE1, NFATC2, HAMP, LEP, IGF1, MIR181C, SLC2A1, IFNG, ITGA2B, HAVCR2, ACKR1, CD1C, EGR1, EIF2AK2, PARP1, CBX5, IL12B, FLI1, FGF2, CTLA4, RPS6, RPS19, NPPB, CBLIF, RPL5,
NDUFA1, KIF23, TP73, SUCLA2, TLR4, SLC40A1, RPL11, COX4I2, PIGA, FASLG, CD1B, TNNT2, CAV1, CDAN1, ICAM1, REN, SPTA1, SELP, SFXN4, PRKCE, SLC11A2, NOTCH1, CD247, MPO, CXCL12,
MIR146A, UGT1A1, RPS14, PGAM1, RPA1, GCH1, CD1A, PIP4K2A
